Organism: Homo sapiens
Source: MSigDB 2026.2.Hs, GO biological process

Members (12):
ADGRB3, ANKS1A, APP, BCL11A, C1QA, C3, CX3CL1, EDNRA, EPHA8, FARP2, RND1, SCARF1

Gene set: GOBP_NEURON_REMODELING
neuron remodeling
Exact source: GO:0016322
